cellular anion homeostasis
Homo sapiens, Harmonizome dataset GO Biological Process Annotations 2015

Any process involved in the maintenance of an internal steady state of anions at the level of a cell. (Gene Ontology, GO_0030002)

Link: http://amigo.geneontology.org/amigo/term/GO:0030002
Set type: biological process

Genes (12):
ABCC2, CACNA1A, CKB, ENPP1, FASLG, FGF23, GCM2, NHERF1, SLC34A2, SLC34A3, TBXAS1, TFAP2B
